Organism: Homo sapiens
Source: Enrichr library Jensen TISSUES (part 2 of 3)
Set type: genes or proteins expressed in a tissue or cell type
Resource: http://tissues.jensenlab.org/

Genes, continued:
PPP4C, MICOS13, NUMB, GPR183, ARL11, NDUFA7, KRT17, MAP3K5, PHGDH, DNAJC14, GNL1, ALDH4A1, ATP11B, FARS2, THOC5, COX20, CS, MTCH1, PHKA2, ACSF3, SCAMP4, PPP6C, RALY, APOL1, C4A,
RIF1, MAN2C1, MTHFS, DNAJC21, MADD, LNPEP, STK11IP, NDRG1, DERL2, C19orf47, PDE4B, SLC25A30, BICRAL, NXNL1, AHCTF1, SH3GL2, ATL2, KIF9, PUM1, RILPL1, YME1L1, NAXE, HMGB3, RHOG, SLC12A7,
KPTN, RFX3, NBAS, TRUB1, H1-3, ARL6IP4, NSD3, RPS29, COTL1, DCUN1D1, USE1, ALDH18A1, MYLK4, MCM2, TTC38, MOGS, GPR180, LIG1, PRMT2, TBC1D24, GFPT1, IGHMBP2, PPP1R14A, RANBP10, GGA3,
NR2C2AP, TDRKH, ACO2, TSLIG1, NXT2, NAA25, MGAT4C, EPB41, RPS10, ARID4A, WAC, SAP30L, RNF113B, ETFDH, AGPAT3, GBP4, ARAP2, MAT2B, ENOPH1, FKBPL, MED17, MTOR, GTF2H4, CERT1, GABPB2,
CHTOP, FKBP2, HROB, L2HGDH, ATP5F1A, ARL8A, CPVL, MYL12A, ABLIM2, HEXB, PTCD3, PLCD1, ARHGEF11, NDUFB6, BKGD, DRC1, UTP14C, NCALD, GTF2B, PMVK, KCMF1, LRRC7, PDK1, DBNL, KRT6B,
CENPA, ELF4, TXLNA, CHD1, DNPEP, PAFAH1B1, RFX5, KMT2C, MAPK6, ANP32E, PPP1R8, PGAM2, ABHD15, GIMAP1, CMC1, NGLY1, MTRR, ORC5, PGK2, PRR4, NKAPL, SBF1, BUD23, PYM1, ECHDC1,
MORF4L1, MAPKAPK5, NUDT16, CYB5R4, SDHC, PRKCA, P2RY8, ARL6IP5, YIPF4, POLR2C, CRIPT, KLHDC4, SEC24D, HRNR, PRKCB, ERO1A, RASSF4, MRPL38, GNG2, ZNF740, NSUN5, NIN, PLXNA3, LIME1, PPIAL4G,
FLNC, STK10, KDM5C, H4C13, DNAAF10, HACD3, FRG1, SNRPF, GLRX5, EP300, ATCAY, EED, MCRIP1, SKI, MAP3K10, RPIA, ARRB2, LMAN2, CNOT10, INPP5D, MVD, CFAP43, MSN, PHF10, USP7,
GK, ANXA3, CDC42SE2, TOX, INTS2, RBPJL, SETX, MT-CO3, CPNE7, GTPBP6, TRAF2, RPS27L, GLG1, SPECC1L, PPP3R1, PNN, KRTAP2-1, CLNS1A, DYNC1I2, TNRC6A, INTS6, PTK2B, PTPRCAP, CFAP119, MYO1D,
PPM1F, DCTD, SDHAF1, HACD2, RNF213, MFNG, CCDC22, TNRC6B, FARSB, TLR9, RHOBTB1, MGAT2, POU2F2, PRKAA2, ENO2, TMOD1, C2orf76, C12orf56, NARS2, ZBTB17, HNRNPLL, LEPROTL1, CNNM1, NT5C2, BSDC1,
TECR, HEATR4, GART, PCGF5, PPIL3, GTF2A2, UBC, PEA15, RAD21L1, SCO1, NAE1, MICAL3, NT5DC1, RPAP1, VPS26B, LRRC47, PPAT, TOMM20, TM9SF1, DTD1, TLE4, ABCE1, NFATC4, COPS2, SETMAR,
GATAD2B, ICAM1, DCAF13, PCDH15, CD226, ERLIN1, UBE2M, CIAO3, TRAF5, NOL11, FAM21D, TBC1D9B, ZNF791, MLLT6, FNIP1, GAR1, PARPBP, AP1AR, TOX4, ZC3H15, SRSF11, MPG, USP48, FOXK1, PSMC3,
ITSN2, CAPN11, CTSH, SRPRB, CASP1, CFLAR, MYO3B, H2AC13, MAP3K2, SEPSECS, CD48, MESD, RABEPK, USP47, BCS1L, HYI, THRAP3, ARHGDIA, RRP9, EZR, FECH, NPEPL1, POLR1C, CROT, SMAD4,
POLR2E, POLD3, ARRB1, UTP6, OGG1, EML5, MCM6, MRPL28, TYMP, ITK, ACP1, CAB39, ECHDC2, CNOT1, UTP20, CAP1, SHPK, NCBP1, EPPK1, AATF, NCKAP1, NSUN2, MPHOSPH10, EPN3, SEC61A2,
CBR1, CROCC, C10orf67, CNTNAP4, REPIN1, DNM2, MTNAP1, GRIK3, IFI30, CCT7, ARHGEF18, PREPL, SLC12A4, RAB39A, BGLAP, SFXN3, SUCLG1, EXOSC9, FBXL8, RIPK2, FLNB, PLAA, GALNT1, CISD2, BRD8,
AP3B1, BIN2, ARGLU1, RPS18, SSR3, TSC22D3, TMEM256, CNOT12, ITPRIP, BCAS2, FAM133B, MT1M, SETD3, GRSF1, RNGTT, AP1M1, LACTB, MCUB, MYH9, NTMT1, ZMPSTE24, ARF6, ASCC2, CCR6, DCUN1D5,
USP17L20, LCP1, FABP5, DRAP1, HCCS, LTV1, SAR1B, SNIP1, LIMD1, TUBB, PSMD3, SYNM, LRRFIP2, RPL29, TIMM22, COPS7B, OMA1, GPATCH4, PPP1R12B, TNK2, CCDC86, TCEAL3, FOXL2, GSTM2, HARS1,
APOBEC3C, AASDHPPT, KHSRP, GID8, TRPC4, CCT4, RHBDL1, NEMF, OR1M1, ANGEL2, AGL, RESF1, H2AC16, RASA2, DDI2, ERLEC1, RAB29, BABAM2, RBM27, MLKL, PRPS2, TMF1, WDHD1, RNF170, ZNF609,
ZNF354A, PPIH, CELF1, ZMAT2, CA2, RRAGD, KIF5B, CEP43, RAC3, LRTOMT, PAK1, MRPS27, VPS28, ZNF32, MLF2, BAG4, TRIR, NDUFB7, H3-5, INSL3, NRP2, HABP2, SERPINI2, RAB3B, NDUFA12,
SEPTIN14, MAPK8IP3, FRYL, PCGF6, ZNF207, NAP1L4, UPRT, CCT6A, PRAM1, PCCA, LRG1, NOC4L, LAP3, PIP4P1, RPAP3, TRIM32, FGF5, DPM1, ATG4B, UACA, KRT20, DRG1, LARP4B, TSEN34, SASH3,
HMGN3, EGLN3, COX8A, BRPF3, NCKIPSD, VAPB, DNA2, IMP3, MRPL50, PPM1B, MTDH, LXN, MRPS18B, PIK3R4, NDUFAF7, TBP, ABL1, C1orf50, COX6A1P2, CREBBP, HDGFL2, RPS15, PACSIN2, NEK9, ASPM,
DDX39A, TP53RK, NPTX1, STXBP3, MED31, CD109, MED22, TASP1, IKZF2, CHD2, PRDX1, MRPS11, BAZ1B, RNASEH2A, GNB2, APOB, KIFBP, MPC1, OGT, MAX, ZNF783, RLF, CHERP, BCL2, CEP128,
IQSEC1, BAP1, H2BC5, RING1, AIDA, AKAP11, AIF1, CASKIN1, PXK, SRP68, GGT1, FAM76B, ABI3, LMF2, TSC1, TRAPPC13, POTEI, SAP30BP, HMSD, THOC2, PEX14, H2BC7, PTP4A2, MT1G, ADSS1,
ASNS, TMEM11, NME7, PLCB3, GAPDH, ARPC2, MAP7D1, RBM14, ENOSF1, RAP2C, PIGK, POLR1D, ASCC1, PKIA, STK38L, EFL1, RHBDD1, RPA3, DOK2, PABPC1L, TRMT13, CHCHD2, CWC22, RNF220, ADAM10,
RABEP2, RERE, MYH6, RAB34, FGD3, DPY19L3, LARP1, DIS3L2, FKBP1B, ERI1, TMX1, NMRAL1, TAF5, TMED2, CPA5, GSE1, RABGAP1, OR9G1, WDR33, AKR1C1, ZNF777, PPIA, BPHL, PPTC7, PHLDB3,
POLB, MARS1, PLXNB1, CDT1, BDH1, IRF2, YRDC, MRPL52, MFN1, SART3, ATP11A, PPP3CB, PIK3R3, ZNF524, PFKFB3, ECSIT, TFG, FCHO1, WASHC2A, CCS, POU2F1, FUNDC1, MT-ND3, HSPA1L, RAB4BP,
SLC25A46, PSMC1, PPT1, ELMO1, STRN, ATL3, PGPEP1, LRPPRC, MAK, SCAF1, HSPA1B, SIKE1, APBB1IP, IDH3B, MARF1, OBP2B, MSH3, MRPL2, PDE4D, PASK, PSMB7, FRMPD1, RELB, PDLIM1, VPS25,
EXOC7, EIF3F, SIN3B, TSN, NPAT, NOP53, PPFIA3, GNPAT, HSDL2, MIX23, CMTR1, MOB1A, PTMA, HAUS7, STRIP2, POLR1E, KRTAP13-3, MNT, ATXN3, CLCN1, OPA1, CPNE2, HDAC5, GALNS, GPATCH8,
HMMR, KRT6A, RPS4Y2, XTBD1, RNF113A, POU2F3, KRT8, DNMBP, HPX, NAT1, LEFTY1, NDOR1, FCSK, NIT1, GRID2, CC2D1B, FAM32A, INTS11, STRAP, PCNA, GDPD1, SNU13, SART1, DPP9, STMN1,
SORCS2, TIPE2, A2M, TROAP, C2CD2L, RER1, SEPTIN11, SUPT16H, CCDC175, TSR1, TNPO1, CEP78, LAMTOR3, ALG12, XYLB, UBXN6, MUC7, RAD23B, PSMA3, ACSL4, TYK2, ASH2L, UBLCP1, SNX17, LRRC40,
TBC1D17, LAMA1, APPL1, H2BC14, VPS13C, DNMT1, TUFM, MEAF6, MIDEAS, MAFF, NDUFA3, GNB1, CDC50A, MOCS2, TF, VPS53, PTPN7, EXOC2, ADARB1, NUP98, MCAM, H2BC8, UGDH, KRT18, TUBA3E,
PNLIP, ESYT2, CABIN1, CMC2, TOMM5, WDR77, MT1H, NTPCR, STAM2, MPHOSPH8, GRK3, SIX5, INO80B, EIF1AD, METTL2B, DMRTA1, FAM50A, DCUN1D2, DOCK5, AGFG2, CIC, TXN2, BID, TRIAP1, FBP2,
ATPAF2, PPCDC, MATK, APPL2, PFKFB2, PWP1, SRCAP, PRKACA, POLE4, GEMIN8, NBEA, HOXA2, LUC7L2, FAM50B, CRIP2, OTOG, CDC40, SDCBP, KAT8, TMEM41B, TTI1, PCYT2, RASGRP1, SGSH, UTP15,
NAF1, MCM3, LSM2, EIF3A, ACTG1, ARL5C, COMMD4, DCTPP1, RNF144A, TTC5, GSTT2, SFT2D3, MCM7, CPPED1, NOMO3, FSCN1, NEIL2, INTS7, RIOK1, CCNC, GNAQ, H3C4, RPA2, SEC23IP, H2BC12,
RSF1, FIS1, ABHD12, DYNC1H1, ABLIM1, ACOT7, KRIT1, GCLC, PRKCG, H2BC6, STATH, NDUFA6, RPS28, TMEM143, DEFA1B, COA6, PMPCB, CARM1, PDGFRB, MRPL13, PPP4R3B, TMPPE, CDKL3, RANBP2, KDELR1,
QARS, RASSF8, SCML4, LRCH2, CBL, C4orf17, MARK3, TPP1, SEPTIN1, AP2M1, BCHE, PPM1G, ANKHD1, SLAMF6, PHF12, URB1, AP1G2, SURF1, WIPI1, THOP1, SRPK1, HNRNPH2, IPCEF1, ABI2, KIF1B,
CD7, MRPS18C, RTTN, MRPS34, CENPC, TMEM102, MMP3, RPTOR, UBAP2L, RAVER1, CHCHD3, SUPT6H, TRADD, DDX31, EPB41L1, SMAP1, RPS11, TSPY10, DCAF1, CYBA, LYRM4, DDX59, BCR, FAM185A, CASC3,
PSMA2, COXFA4, TGFBRAP1, PMS2, RPS27A, ALDH3A2, CBLL1, FAHD2A, SUGP1, DDX19B, ERC1, UBE2N, EHD1, KANSL2, CCDC27, TRMT2B, HECTD3, UBA7, SRC, H2BC18, EIF4G1, HAX1, TBC1D13, PCIF1, TUBA3C,
H2BC10, REP15, ZNF114, AP4S1, BOD1L1, CIBAR2, IKZF5, ANXA6, NPC2, THOC6, MAST2, BRD9, CHMP5, ZNF227, TAPBP, PRKCSH, CEP164, NCOA7, HLA-DQB1, ACTR3C, POLD4, AKTIP, CCT3, SBNO2, STAT3,
ESS2, MAP2K1, PGM5, PSTPIP2, FKBP1A, PSMG2, YEATS2, RPL4, LOC100134091, SNAP23, GLUL, MTHFD1, PTRH2, ATF7IP, SETD2, UBQLN1, EPHX2, RRBP1, ARHGAP24, RUNX2, EIF4E1B, NAPRT, SLC30A7, TOP2B, LMNB1,
GRAP2, HERC3, SMARCA5, DHRS7, CXorf38, LCLAT1, RPS26, CCDC32, ATP2A2, SARM1, GLS, SUZ12, GALNT2, EPC1, MMP28, ZBTB7A, NUB1, COX6B1, AGMAT, CTR9, DCP2, GTF2H1, MGMT, ATP6V1G1, H4C11,
INPP5B, PCYT1B, GPAT4, MAP4K4, ATP5MF, SPATA13, SP2, CHIC2, UBE2Q1, STX7, RPL10A, ABAT, XIAP, MYH2, PLPBP, CBX4, TBCA, TCF20, CDK14, EP400, MVK, RBBP5, AAMDC, DDX5, POLR2H,
KRT79, RAB3C, COPG2, GOLPH3, SEPTIN8, POGLUT2, MKRN2, INTS12, RPL38, YAF2, GSDMD, PRPF38B, SDHD, CLIC5, KRT25, KHDC4, PRKCD, ACOD1, TBC1D10C, PHF6, MBNL3, KDM4B, MVB12A, SKAP2, PRMT9,
RFC3, TOMM70, WDR82, PIK3R1, RCC2, PRKCQ, PARS2, CAT, AK3, TPRKB, ZC3H13, EDC3, ATPAF1, TPP2, PSAP, HPS5, PPIL1, PHAX, MYOF, H4C9, HAUS4, ADAMTS20, COQ10A, SLC6A17, SAE1,
RXRA, POLR2J3, LIN28A, C1orf167, LGALS9B, SCAF11, ALYREF, ZNF76, UTP14A, DDX47, GTF3C4, PTBP2, CD5, CBX3, SH3BP5, MVP, GOSR2, TBC1D2B, DNTTIP1, UTP25, CRAT, PSMA7, C1QBP, FAM114A2, RPS15A,
EBNA1BP2, LIN7C, TRAF3IP3, CDK5RAP3, TMED3, MFF, ATP6V1F, HCK, CPSF3, DDX41, DNAH17, ACTR1A, TUBB4B, RP1-241P17, BCL9, SYMPK, AIMP2, ING3, TLK2, RLIG1, SIPA1, IFITM2, AK5, NIBAN3, TMX4,
SLC39A11, MYL12B, ANXA13, RWDD1, CCDC180, CEP135, MFAP1, LRCH4, GNB1L, ZNF616, PGAM4, FBXL7, PPP2R2A, AP3S1, FKBP1C, LASP1, PPP4R4, CLN5, XRCC6, ISOC2, SPCS1, ACSL3, TTLL6, NUDT4, RNH1,
GORASP2, STOML2, NEMP1, ADO, MGA, TPT1, RGS17, MCUR1, RNF7, CPOX, SBDS, DIABLO, DDX3Y, DOCK7, BOLA1, NKRF, FIP1L1, MAU2, SNAPIN, OGA, MED14, MYBBP1A, SH3BGRL3, TBC1D25, CLP1,
ACSS1, MRPS25, GPD1L, ZNF320, IL23R, TRMT10C, SPAG1, MYLK3, DSN1, C18orf63, HPS3, LMO7, PCBP3, RPS16, SLC16A1, ELANE, NEK6, ARHGAP26, PSMB4, AUP1, STAMBP, TMEM208, PIK3CA, FSAF1, GDE1,
PIN4, ASAP1, PSME4, CELF2, CWF19L2, CLPX, SMNDC1, PTER, PPP1R12A, HS1BP3, DDTL, HLA-DPA1, USP8, FLAD1, DNER, RABL3, PEAK3, ANKRD17, USP17L21, PRPF40A, PIK3R2, H2AC20, AQR, PDE4DIP, CD81,
RHOT1, POTEH, UBE4B, ATP6V1A, EMC1, OASL, PYGB, HIBCH, PRAG1, ZNF568, GMPPA, RUVBL1, NCK2, E7ENX8, NFIB, TERF2IP, VAMP1, H2AC6, MTBP, BMERB1, ITGA11, CD55, GGPS1, MBP, POT1,
GTF3C3, MYL6, PDXDC1, CORO7-PAM16, DENR, PSMB8, EXOSC8, TMED1, JAK2, RAB2B, DRP2, DNAI7, PPA1, HSCB, MROH7, RPUSD2, EEF1A2, IREB2, GNPDA2, SF3A1, ZC3H12C, CLIP2, TYW5, PGK1, SERGEF,
USP13, LZTFL1, MCM5, SMC5, STRIP1, CTSD, OSBPL2, B3GNT1, TACC2, LAIR1, WWP1, BET1, FN3K, DENND1C, MYH3, LINC02089, GLO1, NUBP2, CCDC47, PUS7L, CCNK, UFC1, IFI35, PIGU, DYRK1A,
SEC24A, SOAT1, TRPC4AP, ZNF133, GMEB1, TXNDC11, CIAO2B, JUP, CEP41, SRSF12, RNF5, NDUFS4, DNPH1, RBM28, SHARPIN, DYNC1LI1, CFAP44, MLST8, WRAP73, JAK3, SRF, ZNF236, CCDC137, GMEB2, ENPP7,
ABTB3, ACTR8, KIF2C, REXO4, LDHAL6B, POTEM, ITGB8, SNTB2, DDB1, NFKBIE, WNK4, NUDT21, TBC1D9, DPP4, MRE11, HIF3A, LRRC31, RAB39B, USP14, MIEF2, ZW10, MARCKSL1, RASGRF1, PTEN, COQ7,
FGG, COPB1, RBM39, CTCF, MYO7A, SPTBN2, EIF1AX, CYFIP2, DNMT3A, AAK1, ARHGAP45, PMM1, BRCC3, TFAP4, ANXA1, PPFIA4, WWC2, UBQLN4, COPS7A, DPP8, ETF1, S100P, C9orf78, PARP9, CAPN1,
STT3B, HNRNPM, G6PD, SLC25A13, EEF1B2, SDE2, AHNAK2, TSLIG3A, POLR3E, SMARCA1, NTRK3, TRAPPC8, ACOT1, GRK6, NUP153, RYBP, ANKDD1A, MAP1B, BCKDK, ORC4, GALC, UBB, MBOAT7, SSBP1, GPKOW,
TBC1D5, SDAD1, PLEK, BTN3A2, MPP7, ATP1B3, RBM6, USP3, H3-3B, OXCT2, H1-0, OTUB1, GATAD1, URM1, PARN, SH3GL1, STAU2, ISG15, TAF7, HSD17B12, MTA2, GLMN, GBP6, TM9SF3, DMTN,
FASTKD2, ACTBL2, ADAR, PLEKHA2, PPWD1, OGFOD2, PAPSS2, NSUN4, RASGRP2, CNTRL, ARMC10, DUSP7, RPL3, HOMEZ, DTNBP1, CHMP6, DDX49, SLC27A4, PSMB1, UBE2Q2, TRIM28, PTPRH, PEX6, RICTOR, MCAT,
RBM44, TAPT1, PFDN6, CAP2, RPL18, FANCI, MAPK9, EIF4EBP1, STYXL2, HEXA, NDUFA11, PPP2R1A, HLA-A, RAB9A, ADNP, B4DUG6, CTAGE4, MRPS22, ITGA2B, OTUD6B, RDH14, SFN, DES, DNAJA2, CELA3B,
RALYL, PLEKHA1, PSMD5, COPE, LARS2, EIF2S3B, DYNLRB1, WDR5, ACIN1, PHACTR2, CORO1A, GNAZ, ZGPAT, PLA2G1B, CIAPIN1, SPAG16, CENPI, GBP5, CLPTM1, SERPINB6, MYDGF, BRD1, NLE1, SMARCD2, CRYZL1,
ZC3H12A, RFC4, CREBL2, RPS6KA1, SUGCT, QSOX2, ABHD10, DHX29, LEO1, C1D, PTPN4, SP140L, FEZ2, OTC, LANCL2, PPP1R18, PRKAG1, AHCYL2, TMEM70, ACSS2, CLASP2, HBS1L, BPNT1, HELB, LTF,
AKAP9, ADORA2A, SMAD9, APOOL, CHMP3, PTBP3, SPOPL, FMN2, SNRPC, PARP10, RMDN3, KRT23, NLRX1, PDLIM2, NUP50, LGALS8, H3C2, CHD7, LYRM7, PRPSAP2, CUL2, SAMD1, ZMYND8, FADD, DTNB,
LPGAT1, BROX, SEPTIN6, PBX1, UBA3, RAB3IP, NFIX, WNT5B, SARS1, TRAT1, BUD13, NPC1, H1-5, LRRC41, BAZ1A, BTF3, RMDN1, FGD2, PSMB6, ACTL6A, NR3C2, AP1S3, RSL1D1, RTN4IP1, TXNDC17,
PGGHG, RUVBL2, TET2, TMEM201, CHMP4B, ZNF318, TBC1D4, TRAPPC12, IPO11, SGTB, GMPS, NME6, IKZF4, DNAJC13, LMAN1, ANXA4, PSMD6, MRPL44, EMX2, CRACR2A, ABT1, ITPR1, RNF130, KYAT1, NEURL4,
SYK, PLEKHF2, YWHAH, ANKK1, GSR, FAM78B, CLC, VRK1, ALKBH3, BZW2, UBR7, ZCCHC10, VAMP7, VPS35L, VCP, DHTKD1, EPC2, SLK, ABCD3, CAPZB, NCOR2, FCRLB, PPP5C, MED16, RPS14,
ITGB7, TMLHE, SSU72, TTR, ILKAP, SPTBN4, UHRF2, ATG2B, EXOC3, NHEJ1, SEZ6L2, DLG1, FUBP1, ERGIC1, USP17L10, RBM23, PPP2R5C, GPAA1, PAK1IP1, TSLIG2, KRT81, POTEB, GSTM1, DOCK2, SHQ1,
SCFD2, NDUFB1, PIKFYVE, GOLGA5, CAPN7, ELP2, STAG1, PML, INPP5K, MIMS2, ATP2C1, NARS1, MRPL4, JARID2, H4C8, PTK2, KHNYN, RNMT, HK2, CD99, USP24, NEK1, ETV6, H2BC11, B3GNT6,
STRBP, UBR5, SQSTM1, TRAPPC5, COP1, HNRNPD, COX15, PRTN3, FCF1, ALG2, SPNS1, SNAPC1, RPS27, KCNJ9, POLR1A, MCU, ERBIN, DDX54, EMILIN1, NCK1, RBM38, KIF1A, RAP2A, PDIA3, TMEM205,
CAPZA2, FBH1, AFAP1L1, BMI1, SEC31B, RAB11A, NUP37, STAMBPL1, C1QTNF9, PFKFB4, MAN2A1, GOLGA7, USF1, SEC31A, TFCP2L1, ATP2A3, DYM, PF4V1, PRUNE2, TGFB1, HLA-DQA1, TMEM43, STX12, KCNA1, BCL2L14,
CBR4, RBM25, FRMPD4, H4C16, AFG1L, OAS3, LYPLAL1, ATG3, SUPV3L1, RMC1, PLEKHA5, NUDCD1, LMTK2, ARHGAP5, SMIM8, SARDH, FDXR, C8orf82, CFAP410, COX11, NKX6-2, AKR7A3, SH3GLB2, RPRD1B, CPA2,
U2AF1, RETREG2, ABCC1, RPL10, BTBD2, MZT2A, AKR7A2, HELZ2, SLC25A20, GMDS, PTPRA, HSPH1, SYNJ2, ARHGAP25, RAD50, BRF1, BSG, FER1L6, USP53, TRAPPC6B, POP4, RANGAP1, COQ6, DNAJB4, ENSA,
ELAVL2, MCOLN3, ZNF408, DYNC1LI2, DYNLRB2, NSA2, CACNG6, ATP6V1B1, CXCR4, BMS1, SIM1, PADI3, RAI1, PRKAG2, RTF2, ENPP6, NDUFB10, KIFC1, RRP12, SMYD3, GRN, MZB1, FAHD2B, CKMT2, CLYBL,
MX1, OLA1, GLTP, PES1, CYRIA, AKR1A1, RPL21, OR5K4, TOR1B, UCHL5, RPL27, PKN3, RPLP1, PHTF2, TBC1D22A, C11orf58, GPA33, DKC1, KIAA1755, SMARCB1, PRMT5, PTRHD1, EXOC1, KBTBD11, ISCU,
ANKRD45, IKBKG, WWP2, AP2A2, NRF1, F11R, GSK3A, MAP2K7, NELFCD, MAPRE3, RPS7, RPF1, SPOUT1, DSCAM, PDAP1, CTCFL, BPIFA3, DHPS, FAM174B, HACE1, TOR2A, SNRPA1, B4GALNT4, ERAL1, PELO,
PKM, ARSA, ATG2A, TMEM87B, MPP1, MAP3K21, H1-4, ZNF691, PTGER2, CENPH, ATG5, EIF1AY, MRPS2, MPV17, TM9SF2, HACL2, BTF3L4, SIRT6, CYCS, SNX18, TDP2, DCK, ATP1A4, BNIP5, BLOC1S2,
CACYBP, LYPLA2, XPNPEP1, NPM1, RNF34, CHD3, EFCAB5, CDADC1, NDUFC2, TMEM33, S100A4, ACAP1, DMAC2, PRP4K, MYADM, CHD9, DPY30, GPHRB, ARMC1, LIMS1, ZNHIT3, ABITRAM, PPP6R1, H4C12, BCKDHB,
CDC27, KDM3B, IDH3A, SPG11, MIS12, VDAC1, MCMBP, VCF1, CTDSP1, EXOSC2, HEBP1, DUT, SRP54, C10orf71, KRT38, IFIT3, MYCBP2, NOMO2, IFITM3, ZNF518B, EIF4H, PGBD5, CD28, SNRNP27, ATP5MG,
RWDD4, CHCHD1, RIMOC1, CMSS1, NAA16, RAB37, ARFGAP3, EZH1, TSLIG3C, CIP2A, WDR36, BAD, AUH, KRT3, PRPF39, RGPD2, GMPR, RAB22A, RAB11B, CA5B, IPO8, TTC39C, PANK4, CFAP54, CAPNS1,
MYH7, MTCH2, NSMCE1, MT-ND2, PGGT1B, EPB41L2, DDT, TRAPPC10, TATDN2, TMEM50B, RAC2, SPART, HSDL1, PHF23, ANO6, ZNF362, ATP6V0A1, SMARCA4, TMEM126A, SF3B3, HLA-DMA, CASP4, KRT40, SPIN2B, SCFD1,
CDK2, SPATS2L, LYAR, CSNK1A1L, HDAC1, RPL12, UIMC1, COMMD1, SMG9, NUDT10, MALT1, G3BP1, PNMA3, LACTB2, TIGAR, TIA1, UBXN4, ALDOC, PFN2, TRAPPC1, TRIM14, RPLP2, FAIM, VPS41, NT5C,
ANAPC4, ATG14, UEVLD, GPN3, REEP5, MRPL36, RBM15, PDIA5, PDE6D, CSTF1, TCP10L, DHX37, UBXN7, VBP1, RBM15B, TIMM17B, RPL34, HINT3, MT-ND4, C5orf24, PIP4K2A, USP17L5, KHDRBS1, KIFAP3, SARS2,
CHRAC1, KRTCAP2, TIMMDC1, ATP5MK, GGCT, STN1, KPNA1, PSMD11, PPP1R14B, NUDC, KRT34, EIF6, ZFAND1, ATXN2, RPL35, TOMM7, FBXO38, UPF1, CCP110, GTF2H2, POTEJ, MYH10, CCZ1B, COMT, PURB,
SLC67A1, PEX11B, SGTA, MYO9A, ALDH1A3, ZNF622, TATDN3, KIF3B, SMN2, MYCBP, CTSC, CAMKK2, CASP2, HDDC3, IDH1, UBR2, PRPF8, SHANK1, BOD1, TCAF2, MYLK2, SRP19, RFLNB, AURKAIP1, KRT9,
COQ5, YTHDC1, DNAJC10, PRKAR2B, TSG101, XRCC4, IL17RA, CCDC51, CCDC124, RBPJ, TTC21A, PLCXD2, TBC1D1, TGS1, COG5, CSK, LIMD2, SMC1A, MBD2, ZBP1, S100A9, MKI67, PCGF2, CRKL, METAP1,
SHTN1, PSMD1, ZFX, UBA6, CSNK2A2, NDUFS3, EIF2A, AFG3L2, ETHE1, DUSP22, AKT1S1, LRRC59, CALD1, KCNJ3, MAGEB18, TLE2, TARS1, GNPDA1, CCDC88B, SMAD5, RASAL2, KRTAP2-2, SHOC2, KPNB1, MRPL39,
PLCE1, IMP4, NUDT18, TUBB4A, CPSF7, TRIM6, GZMK, CALR, RPS19, PATZ1, STX5, RPS6KA5, PAFAH1B3, NFX1, POLR3B, RHOQ, MPST, PPP1R2, STARD7, MED28, HDHD3, TSPYL2, CCT5, PURA, TXLNG,
HMGCLL1, NEDD9, NLRP7, KLHL31, CCAR2, SH3GL3, PMPCA, ITPR2, SPTLC1, POLR1G, SNW1, RNASEH2B, MDP1, COPB2, RRP15, SCRN3, WARS1, SH2D1A, ARID3B, CAPN8, FRY, POFUT1, MRPL3, CMTM6, SMARCAL1,
CKMT1A, NRXN3, H2AC15, EML1, LSM7, UNC119B, SPEN, SLC38A1, ACSS3, TBC1D22B, HECTD4, STOM, RGS10, KIF2A, PYY, PPP2R5A, PUS7, HTATIP2, FKBP3, APRT, MAD2L1, PGRMC1, FOXJ2, EXOSC5, RAB33A,
RPL8, ALKBH2, SS18, UBXN2B, PSMG4, PHC1, GNG13, POMZP3, NLRP13, SLC25A15, PREX1, MTA3, ANKMY2, RRS1, WIPI2, SDHA, UQCC2, SKIC8, SUGT1, TMED4, SYNRG, CSNK1G2, FLII, YWHAZ, HBG2,
SAR1A, VARS1, NACC1, RAB11FIP2, UBE2E1, ACAT2, POTEC, STT3A, ZFP91, SNX1, DDX60, CD74, RPRD1A, ARPC3, NKAP, NRBF2, ABHD16A, PARG, LSM14B, MEOX2, UFM1, TBL1Y, ALPK2, ZNF280C, MT-CYB,
KCNAB1, GOLGA2, KCTD7, WARS2, DNAH5, RHBDF1, ZNG1E, UBASH3B, CSMD1, SKIC3, CSNK2B, ACTRT1, ITPK1, CCDC85B, VTI1B, SEC61A1, MRPL55, MGAT3, ZFAND2B, APOA5, DLEC1, CC2D2A, CETN3, ZNF326, PDLIM5,
PA2G4, DRG2, LGALS9, DTNA, DUOX1, JADE2, TMEM165, AGPS, ICMT, DPH3, KDM7A, NMRK1, HBB, SMCHD1, IPO13, ASMTL, SPG21, STIM2, CC2D1A, PDHX, UBE2L3, MECR, ACYP2, COL6A2, PTPN11,
APIP, RBM12B, DFFB, SLAMF1, HSD17B7, COX6C, KDELR2, SLC25A31, SULT1A1, COX7C, PHF11, EIF2S1, BECN1, PCDH18, CHORDC1, PFKP, PLS1, PALS2, ALG3, PREP, SUMF2, FAM76A, METAP2, AASDH, KRT26,
KATNBL1, SULT1A4, DCTN6, TRAPPC6A, DUS1L, JMJD7, EXOSC1, MAPKAPK2, PAAF1, CEP104, MTMR3, FKBP4, LZTS2, MDN1, ARFRP1, ADSS2, ANKEF1, AKT2, PTPN23, SUDS3, MANBA, STRN3, PYCARD, VPS4A, TEX264,
PDK2, LLPH, NUP188, SLC9A1, SIRT7, EIF4E2, UBE2O, GPATCH3, TARS2, DOP1B, CDC26, RAB27A, TAMM41, TECPR1, CHURC1-FNTB, EMD, SAMSN1, ACTR5, MICALL1, GSTM3, EVI5L, ISY1, MORC3, VLDLR, CRTC1

Gene set: BTO:0005453
